Organism: Sus scrofa
Source: Gene Ontology annotations
Aspect: biological process
Evidence codes: IEA electronic annotation

Genes annotated directly (2):
- ADAM15 (ADAM metallopeptidase domain 15): involved in, IEA
- PRF1 (perforin 1): involved in, IEA

GO term: immune response to tumor cell
An immune system process that functions in the response of an organism to a tumor cell.
Identifier: GO:0002418
Parent terms: is a response to tumor cell; is a immune response
